increased cysteine-type peptidase activity
Schizosaccharomyces pombe, PomBase single-locus phenotype annotations

A molecular function phenotype in which the observed rate of a cysteine-type peptidase activity is increased.

Identifier: FYPO:0004129
Synonyms: increased cysteine protease activity
Parent terms: is a increased catalytic activity; is a abnormal cysteine-type peptidase activity

Genes whose perturbation gives this phenotype (3):
- pca1 (metacaspase Pca1): pca1+ (wild_type, Overexpression, Enzyme assay data) PMID:17898859
- pka1 (cAMP-dependent protein kinase catalytic subunit Pka1): pka1delta (deletion, microscopy) PMID:16822282
- sck2 (serine/threonine protein kinase S6K family Sck2): sck2delta (deletion, microscopy) PMID:16822282
